Organism: Homo sapiens
Source: Harmonizome dataset DISEASES Text-mining Gene-Disease Association Evidence Scores
Set type: disease
Association: gene-disease associations from automated text-mining of biomedical literature
Measurement: association by text-mining

Genes (86):
- BCKDHA (branched chain keto acid dehydrogenase E1 subunit alpha)
- CRP (C-reactive protein)
- NOL9 (nucleolar protein 9)
- SERPINA2 (serpin family A member 2 (gene/pseudogene))
- CXCR1 (C-X-C motif chemokine receptor 1)
- CD79A (CD79a molecule)
- SH3BP5 (SH3 domain binding protein 5)
- TLR4 (toll like receptor 4)
- ALB (albumin)
- PPARGC1B (PPARG coactivator 1 beta)
- SCIN (scinderin)
- LYZ (lysozyme)
- IL6 (interleukin 6)
- THAP3 (THAP domain containing 3)
- CHRM4 (cholinergic receptor muscarinic 4)
- UPK1A (uroplakin 1A)
- IRF3 (interferon regulatory factor 3)
- NHS (NHS actin remodeling regulator)
- ATG16L1 (autophagy related 16 like 1)
- CXCL8 (C-X-C motif chemokine ligand 8)
- OGN (osteoglycin)
- CAT (catalase)
- CPN1 (carboxypeptidase N subunit 1)
- TTC34 (tetratricopeptide repeat domain 34)
- NONO (non-POU domain containing octamer binding)
- TPR (translocated promoter region, nuclear basket protein)
- SIGIRR (single Ig and TIR domain containing)
- PPA1 (inorganic pyrophosphatase 1)
- PDXP (pyridoxal phosphatase)
- PABPC1 (poly(A) binding protein cytoplasmic 1)
- NPHS1 (NPHS1 adhesion molecule, nephrin)
- PTGFR (prostaglandin F receptor)
- TES (testin LIM domain protein)
- CD248 (CD248 molecule)
- PVR (PVR cell adhesion molecule)
- PPIB (peptidylprolyl isomerase B)
- IGLV3-9 (immunoglobulin lambda variable 3-9)
- TIRAP (TIR domain containing adaptor protein)
- CXCL6 (C-X-C motif chemokine ligand 6)
- HES2 (hes family bHLH transcription factor 2)
- STING1 (stimulator of interferon response cGAMP interactor 1)
- UPK3A (uroplakin 3A)
- KLK3 (kallikrein related peptidase 3)
- GNLY (granulysin)
- ACOT7 (acyl-CoA thioesterase 7)
- LCN2 (lipocalin 2)
- B2M (beta-2-microglobulin)
- DAND5 (DAN domain BMP antagonist family member 5)
- UNG (uracil DNA glycosylase)
- KIR2DL3 (killer cell immunoglobulin like receptor, two Ig domains and long cytoplasmic tail 3)
- EPGN (epithelial mitogen)
- PER1 (period circadian regulator 1)
- KIR2DL1 (killer cell immunoglobulin like receptor, two Ig domains and long cytoplasmic tail 1)
- INS (insulin)
- CYP21A2 (cytochrome P450 family 21 subfamily A member 2)
- ACKR5 (atypical chemokine receptor 5)
- CD4 (CD4 molecule)
- MN1 (MN1 proto-oncogene, transcriptional regulator)
- GART (phosphoribosylglycinamide formyltransferase, phosphoribosylglycinamide synthetase, phosphoribosylaminoimidazole synthetase)
- NTSR1 (neurotensin receptor 1)
- SRCIN1 (SRC kinase signaling inhibitor 1)
- ID2 (inhibitor of DNA binding 2)
- NME1-NME2 (NME1-NME2 readthrough)
- SLPI (secretory leukocyte peptidase inhibitor)
- GUSB (glucuronidase beta)
- RHCE (Rh blood group CcEe antigens)
- HSF4 (heat shock transcription factor 4)
- OR10K2 (olfactory receptor family 10 subfamily K member 2)
- PRF1 (perforin 1)
- HAS1 (hyaluronan synthase 1)
- WAPL (WAPL cohesin release factor)
- NME2 (NME/NM23 nucleoside diphosphate kinase 2)
- TLR1 (toll like receptor 1)
- SUMF2 (sulfatase modifying factor 2)
- LY96 (lymphocyte antigen 96)
- PER3 (period circadian regulator 3)
- TLR5 (toll like receptor 5)
- CXCL5 (C-X-C motif chemokine ligand 5)
- OR10T2 (olfactory receptor family 10 subfamily T member 2)
- NDUFS4 (NADH:ubiquinone oxidoreductase subunit S4)
- UMOD (uromodulin)
- SLC18A2 (solute carrier family 18 member A2)
- G6PD (glucose-6-phosphate dehydrogenase)
- IL1RN (interleukin 1 receptor antagonist)
- RRM1 (ribonucleotide reductase catalytic subunit M1)
- WDFY2 (WD repeat and FYVE domain containing 2)

Gene list: bacteriuria
A urinary system disease which consists of the presence of bacteria in urine. (Human Disease Ontology, DOID_1412)
